Organism: Mus musculus
Source: Gene Ontology annotations
Aspect: biological process
Evidence codes: IDA direct assay; IEA electronic annotation; IGI genetic interaction; IMP mutant phenotype; NAS non-traceable author statement

Genes annotated directly (34):
- Zmpste24 (zinc metallopeptidase, STE24): acts upstream of or within, IGI with Suv39h1 PMID:23695662
- Fosl2 (fos-like antigen 2): acts upstream of or within, IDA PMID:24046454; IMP PMID:24046454
- Spr (sepiapterin reductase): acts upstream of or within, IMP PMID:16532389
- Htra2 (HtrA serine peptidase 2): acts upstream of or within, IMP PMID:15509788; IMP PMID:8325640
- Gamt (guanidinoacetate methyltransferase): acts upstream of or within, IMP PMID:15028668
- App (amyloid beta precursor protein): acts upstream of or within, IMP PMID:9754878
- Suv39h1 (suppressor of variegation 3-9 1): acts upstream of or within, IGI with Zmpste24 PMID:23695662
- Prlh (prolactin releasing hormone): acts upstream of or within, IMP PMID:19033670
- Nppc (natriuretic peptide type C): acts upstream of or within, IMP PMID:17439653
- Afg3l2 (AFG3-like AAA ATPase 2): acts upstream of or within, IMP PMID:2917690
- Mbd5 (methyl-CpG binding domain protein 5): acts upstream of or within, IMP PMID:23077600
- Azgp1 (alpha-2-glycoprotein 1, zinc): involved in, NAS PMID:12882938
- Cacna2d2 (calcium channel, voltage-dependent, alpha 2/delta subunit 2): acts upstream of or within, IMP PMID:17320843
- Stat3 (signal transducer and activator of transcription 3): acts upstream of or within, IMP PMID:15070774
- Drd3 (dopamine receptor D3): acts upstream of or within, IMP PMID:15084447
- Hdac3 (histone deacetylase 3): acts upstream of or within, IGI with Ncor1 PMID:19037247
- Siah1a (siah E3 ubiquitin protein ligase 1A): acts upstream of or within, IMP PMID:11884614
- Tnks2 (tankyrase, TRF1-interacting ankyrin-related ADP-ribose polymerase 2): acts upstream of or within, IMP PMID:16507984
- Gdf5 (growth differentiation factor 5): acts upstream of or within, IMP PMID:17085896
- Ghr (growth hormone receptor): involved in, IMP PMID:18648510
- Stat5b (signal transducer and activator of transcription 5B): involved in, IGI with Ghr, Stat5a PMID:18648510
- Atrn (attractin): acts upstream of or within, IMP PMID:10086355
- Npy1r (neuropeptide Y receptor Y1): acts upstream of or within, IMP PMID:9861026
- G6pdx (glucose-6-phosphate dehydrogenase X-linked): acts upstream of or within, IMP PMID:10627286
- Daxx (Fas death domain-associated protein): acts upstream of or within, IMP PMID:10444590
- Sgpl1 (sphingosine phosphate lyase 1): acts upstream of or within, IMP PMID:17143286
- Fto (FTO alpha-ketoglutarate dependent dioxygenase): involved in, IMP PMID:19234441; IEA
- Socs2 (suppressor of cytokine signaling 2): acts upstream of or within, IMP PMID:11401434
- Ncor1 (nuclear receptor co-repressor 1): acts upstream of or within, IGI with Hdac3 PMID:19037247
- Gpat4 (glycerol-3-phosphate acyltransferase 4): acts upstream of or within, IMP PMID:16436371
- Pik3ca (phosphatidylinositol-4,5-bisphosphate 3-kinase catalytic subunit alpha): acts upstream of or within, IMP PMID:16625210
- Stat5a (signal transducer and activator of transcription 5A): involved in, IGI with Ghr, Stat5b PMID:18648510
- Mfsd2a (MFSD2 lysolipid transporter A, lysophospholipid): acts upstream of or within, IMP PMID:23209793
- Sod1 (superoxide dismutase 1, soluble): acts upstream of or within, IMP PMID:16377630

Further genes annotated to more specific terms (53):
- Igf2 (insulin-like growth factor 2)
- Flt3 (FMS-like tyrosine kinase 3)
- Dio3 (deiodinase, iodothyronine type III)
- Gpr21 (G protein-coupled receptor 21)
- Adrb2 (adrenergic receptor, beta 2)
- Gdf15 (growth differentiation factor 15)
- Csf1 (colony stimulating factor 1 (macrophage))
- Alms1 (ALMS1, centrosome and basal body associated)
- Ppib (peptidylprolyl isomerase B)
- Sptbn4 (spectrin beta, non-erythrocytic 4)
- Ikzf1 (IKAROS family zinc finger 1)
- Pex5 (peroxisomal biogenesis factor 5)
- Hsf1 (heat shock factor 1)
- Dlg1 (discs large MAGUK scaffold protein 1)
- Ghrhr (growth hormone releasing hormone receptor)
- Slc6a3 (solute carrier family 6 (neurotransmitter transporter, dopamine), member 3)
- Bcl2 (B cell leukemia/lymphoma 2)
- Pls1 (plastin 1 (I-isoform))
- Atxn2 (ataxin 2)
- Ptch1 (patched 1)
- Gnas (GNAS complex locus)
- Hmga2 (high mobility group AT-hook 2)
- Plac8 (placenta-specific 8)
- Ankrd26 (ankyrin repeat domain 26)
- Adrb3 (adrenergic receptor, beta 3)
- Pou1f1 (POU domain, class 1, transcription factor 1)
- Celf1 (CUGBP, Elav-like family member 1)
- Agt (angiotensinogen)
- Sh3pxd2b (SH3 and PX domains 2B)
- Foxs1 (forkhead box S1)
- Sgip1 (SH3-domain GRB2-like (endophilin) interacting protein 1)
- Adrb1 (adrenergic receptor, beta 1)
- Gpam (glycerol-3-phosphate acyltransferase, mitochondrial)
- Drd2 (dopamine receptor D2)
- Smo (smoothened, frizzled class receptor)
- Creb1 (cAMP responsive element binding protein 1)
- Tshr (thyroid stimulating hormone receptor)
- Ezr (ezrin)
- Vil1 (villin 1)
- Lgmn (legumain)
- Fxn (frataxin)
- Bbs4 (Bardet-Biedl syndrome 4)
- Nipbl (NIPBL cohesin loading factor)
- Bbs2 (Bardet-Biedl syndrome 2)
- Ghrh (growth hormone releasing hormone)
- Mkks (McKusick-Kaufman syndrome)
- Rai1 (retinoic acid induced 1)
- Ghsr (growth hormone secretagogue receptor)
- Chd7 (chromodomain helicase DNA binding protein 7)
- Stc2 (stanniocalcin 2)
- Atp8a2 (ATPase, aminophospholipid transporter-like, class I, type 8A, member 2)
- Gh (growth hormone)
- Pou3f2 (POU domain, class 3, transcription factor 2)

GO term: regulation of multicellular organism growth
Any process that modulates the frequency, rate or extent of growth of the body of an organism so that it reaches its usual body size.
Identifier: GO:0040014
Synonyms: regulation of body growth; regulation of body size
Parent terms: is a regulation of developmental growth; is a regulation of multicellular organismal process
Regulates: regulates multicellular organism growth
Child terms with annotated genes: negative regulation of multicellular organism growth (16); positive regulation of multicellular organism growth (42)
